# ammonia assimilation cycle

Organism: Caenorhabditis elegans
Source: Gene Ontology annotations
Aspect: biological process
Evidence codes: IBA biological aspect of ancestor; IEA electronic annotation

The pathway by which ammonia is processed and incorporated into a cell. In an energy-rich (glucose-containing), nitrogen-poor environment, glutamine synthetase and glutamate synthase form an ammonia assimilatory cycle, in which ammonia is incorporated into L-glutamate to form L-glutamine, which then combines with alpha-ketoglutarate to regenerate L-glutamate. This ATP-dependent cycle is essential for nitrogen-limited growth and for steady-state growth with some sources of nitrogen.

Genes annotated directly (1):
- W07E11.1 (glutamate synthase (NADH)): involved in, IBA; IEA

Identifier: GO:0019676
Synonyms: glutamate metabolic process via glutamine and ammonia; glutamate metabolism via glutamine and ammonia
Parent terms: is a glutamate metabolic process; is a L-glutamine metabolic process; is a nitrogen utilization
